Factor: CG5180 (uncharacterized protein)
Species: Drosophila melanogaster
Database: GTRD 18.06
Method: at least one ChIP-seq meta-cluster of the factor in the promoter, -1000 to +100 bp from the transcription start site

Bound genes (230):
CG18128, GEFmeso, dnt, CG32982, KCNQ, shf, CG10663, lab, CG17211, sktl, Got2, Gli, CG1544, Scgdelta, Tep4, lncRNA:CR31840, heca, CG7720, RapGAP1, CG15822, Gagr, SPoCk, CG34417, CG45263, daw,
CG11741, dpr17, FBgn0003888, DIP-alpha, Tsp5D, CG13739, NimC3, lncRNA:CR45212, CG30158, CG42394, CG31848, spri, CG2157, CG16956, nuf, CG45069, Tre1, Tob, CG17724, lncRNA:CR43969, C3G, spdo, rho, CG6055, CG2930,
FBgn0259700, CG33725, CG15742, tous, GlcAT-P, LManI, SKIP, Cph, ect, CG7330, lncRNA:CR44320, CG32647, Pgant9, CG5639, pot, so, Egfr, CG34393, CG31431, asRNA:CR44512, Cdc16, lncRNA:CR13130, caup, CG9691, Setd3,
Mad, CG31869, CG30289, bib, CG32191, lncRNA:CR32660, sgl, CG14459, PIG-Z, Npc2a, CG4004, Tet, IKKbeta, CG14830, CG15160, Peritrophin-A, SecCl, amon, CG43850, bru3, CG4576, CG13731, Pde1c, pyr, btsz,
Gmap, prage, CG31174, eIF4E7, step, pdgy, Achl, AdamTS-B, aos, yin, CG45065, Actn, tRNA:Cys-GCA-1-3, dsx, Dop1R2, 5-HT1A, Cpr76Bc, seq, SPARC, CG42342, Pgant2, zormin, Rgk3, Gr5a, Wnt2,
FBgn0029082, pigs, Mctp, cpo, Svil, CG31523, Osi9, CG5013, LManII, rost, CG46339, sick, Acox3, bma, Gclc, pico, shd, CG4586, sns, comt, CG42784, pros, CrzR, tRNA:Lys-CTT-1-12, CG5541,
lncRNA:CR44587, PKD, ab, CG6867, Pde11, CG8854, by, Dfd, CG45064, lncRNA:CR44842, bbg, CG13086, Ank2, kirre, rut, neo, klar, ths, CG10237, CG13033, orb, CG15605, kug, dnc, Src64B,
lncRNA:CR45514, CG12594, Plzf, dpr16, CG34375, red, Duox, CG30377, CG43861, CG43867, trh, NKCC, CG43759, Ac13E, CG8420, CG6497, PLCXD, lncRNA:CR43718, CG9518, CG43366, ldd, tnc, CG31871, tfc, FBgn0038341,
esn, bbx, pk, drd, svr, CG43246, Cda9, SerT, CG42353, CG10947, b6, CG33143, eg, Kdm4B, Cyp18a1, laza, CG44085, sha, tsl, mwh, CG13501, CG13921, lbl, wb, CG15894,
insc, ara, nvy, CG32447, mew
